# retinitis pigmentosa 32

Organism: Homo sapiens
Source: Alliance of Genome Resources disease annotations
Evidence codes: IAGP association of genotype and phenotype

A retinitis pigmentosa that has material basis inhomozygous mutation in the CLCC1 gene on chromosome 1p13.

Associated genes (1):
- CLCC1 (chloride channel CLIC like 1): implicated, IAGP

Identifier: DOID:0110355
Synonyms: RP32
Parent terms: is a retinitis pigmentosa
